# P6.pp(WBbt:0006988)

Organism: Caenorhabditis elegans
Source: WormEnrichr library Anatomic Associations WormBase 2018
Set type: genes associated with an anatomical structure

Genes (31):
alx-1, apx-1, cdf-1, cki-2, cwn-2, daf-12, ddb-1, dre-1, dsl-1, ect-2, egl-17, egl-18, egl-20, eor-1, eor-2, eps-8, hst-2, lag-2, let-765, lin-12, lin-25, lin-36, mom-2, plx-1, sel-2,
smp-1, sur-2, syg-2, vang-1, vav-1, ZK795.3
